Organism: Mus musculus
Source: Enrichr library MGI Mammalian Phenotype 2017
Set type: genes associated with a phenotype

Genes (18):
- Ager (advanced glycosylation end product-specific receptor)
- Aifm2 (apoptosis-inducing factor, mitochondrion-associated 2)
- Cdkn1b (cyclin dependent kinase inhibitor 1B)
- Dlx5 (distal-less homeobox 5)
- Foxd3 (forkhead box D3)
- Htt (huntingtin)
- Jun (Jun proto-oncogene, AP-1 transcription factor subunit)
- Kcna5 (potassium voltage-gated channel, shaker-related subfamily, member 5)
- Lats2 (large tumor suppressor 2)
- Lmx1a (LIM homeobox transcription factor 1 alpha)
- Mpi (mannose phosphate isomerase)
- Nkx2-3 (NK2 homeobox 3)
- Npm1 (nucleophosmin 1)
- Rbl2 (RB transcriptional corepressor like 2)
- Sdc1 (syndecan 1)
- Skp2 (S-phase kinase-associated protein 2)
- Smad3 (SMAD family member 3)
- Trp53 (transformation related protein 53)

Set: MP:0000350 abnormal cell proliferation
